discs
Homo sapiens, Harmonizome dataset GeneRIF Biological Term Annotations

Set type: biological term
Association: gene-biological term associations from literature-supported statements describing functions of genes
Measurement: association by literature curation

Genes (60):
- PTN (pleiotrophin)
- CCN2 (cellular communication network factor 2)
- MAPK1 (mitogen-activated protein kinase 1)
- ACAN (aggrecan)
- CCR1 (C-C motif chemokine receptor 1)
- DCC (DCC netrin 1 receptor)
- SDC4 (syndecan 4)
- SPARC (secreted protein acidic and cysteine rich)
- FASLG (Fas ligand)
- NTN1 (netrin 1)
- ASPN (asporin)
- TNFSF11 (TNF superfamily member 11)
- AGER (advanced glycosylation end-product specific receptor)
- IL1R1 (interleukin 1 receptor type 1)
- ADAMTS12 (ADAM metallopeptidase with thrombospondin type 1 motif 12)
- ZFYVE9 (zinc finger FYVE-type containing 9)
- TNFRSF1A (TNF receptor superfamily member 1A)
- TNFRSF10B (TNF receptor superfamily member 10b)
- CDK1 (cyclin dependent kinase 1)
- SLC2A9 (solute carrier family 2 member 9)
- ADAMTS5 (ADAM metallopeptidase with thrombospondin type 1 motif 5)
- PALS1 (protein associated with LIN7 1, MAGUK p55 family member)
- ABCA1 (ATP binding cassette subfamily A member 1)
- MPP3 (MAGUK p55 scaffold protein 3)
- CBX3 (chromobox 3)
- COL10A1 (collagen type X alpha 1 chain)
- CD226 (CD226 molecule)
- DLG1 (discs large MAGUK scaffold protein 1)
- MMP26 (matrix metallopeptidase 26)
- EPB41L2 (erythrocyte membrane protein band 4.1 like 2)
- SLC2A3 (solute carrier family 2 member 3)
- GHSR (growth hormone secretagogue receptor)
- ABCG1 (ATP binding cassette subfamily G member 1)
- SLC2A1 (solute carrier family 2 member 1)
- CTSK (cathepsin K)
- P2RX1 (purinergic receptor P2X 1)
- IL1B (interleukin 1 beta)
- TGFB1 (transforming growth factor beta 1)
- NFKB1 (nuclear factor kappa B subunit 1)
- CAST (calpastatin)
- IL10 (interleukin 10)
- DLG5 (discs large MAGUK scaffold protein 5)
- MMP9 (matrix metallopeptidase 9)
- ADAMTS7 (ADAM metallopeptidase with thrombospondin type 1 motif 7)
- HPSE (heparanase)
- CXCL12 (C-X-C motif chemokine ligand 12)
- CDK2 (cyclin dependent kinase 2)
- FAS (Fas cell surface death receptor)
- TIMP2 (TIMP metallopeptidase inhibitor 2)
- MMP2 (matrix metallopeptidase 2)
- NOS1AP (nitric oxide synthase 1 adaptor protein)
- ADAMTS4 (ADAM metallopeptidase with thrombospondin type 1 motif 4)
- PLIN3 (perilipin 3)
- TNFSF10 (TNF superfamily member 10)
- VEGFA (vascular endothelial growth factor A)
- HPSE2 (heparanase 2 (inactive))
- MMP7 (matrix metallopeptidase 7)
- HIF1A (hypoxia inducible factor 1 subunit alpha)
- CBX1 (chromobox 1)
- CASP3 (caspase 3)
